Disease: isolated microphthalmia 5
Species: Homo sapiens
Database: Rat Genome Database disease ontology annotations
Description: An isolated microphthalmia characterized by autosomal recessive inheritance of posterior microphthalmia, hypermetropia, night blindness, decreased visual acuity, reduced macular reflex, scleral thickening, impared rod and cone responses on ERG, foveoschisis and in some patients retinal pigment epithelium atrophy, arteriolar attenuation, angle-closure glaucoma and optic disc drusen that has material basis in homozygous or compound heterozygous mutation in the MFRP gene on chromosome 11q23.
Identifier: DOID:0060837
Synonyms: MCOP5; microphthalmia-retinitis pigmentosa-foveoschisis-optic disc drusen syndrome; posterior microphthalmia with retinitis pigmentosa, foveoschisis and optic disc drusen
Parent terms: is a autosomal recessive disease; is a isolated microphthalmia; is a retinitis pigmentosa; is a optic disk drusen
Evidence codes: IAGP association of genotype and phenotype

Genes annotated directly (2):
- C1QTNF5 (C1q and TNF related 5): IAGP from ClinVar PMID:21670352
- MFRP (membrane frizzled-related protein): IAGP from OMIM; IAGP PMID:19753314; IAGP from ClinVar PMID:21670352
